Phenotype: decreased alcohol consumption
Species: Rattus norvegicus
Database: Rat Genome Database, Mammalian Phenotype annotations
Description: less than normal consumption of alcohol
Identifier: MP:0003546
Synonyms: reduced alcohol consumption
Parent terms: is a abnormal alcohol consumption; is a decreased fluid intake

Genes whose perturbation gives this phenotype (2):
- Oprl1 (opioid related nociceptin receptor 1): PMID:27562376
- Pnoc (prepronociceptin): PMID:18367152
